Organism: Candida parapsilosis CDC317
Source: Gene Ontology annotations
Aspect: molecular function
Evidence codes: IEA electronic annotation

Genes annotated directly: enables, IEA (4):
POX1-3, CPAR2_807720, PXP2, CPAR2_807710

GO term: acyl-CoA oxidase activity
Catalysis of the reaction: a 2,3-saturated acyl-CoA + O2 = a (2E)-enoyl-CoA + H2O2.
Identifier: GO:0003997
Parent terms: is a oxidoreductase activity, acting on the CH-CH group of donors, oxygen as acceptor
